# normal telomere maintenance

Organism: Schizosaccharomyces pombe
Source: PomBase single-locus phenotype annotations

A cellular process phenotype observed in the vegetative growth phase of the life cycle in which telomere maintenance, i.e. any process that contributes to the maintenance of proper telomeric length and structure, is normal (i.e. indistinguishable from wild type).

Genes whose perturbation gives this phenotype (3):
- bqt1 (bouquet formation protein Bqt1): bqt1delta (deletion, gel electrophoresis) PMID:23133674
- bqt2 (bouquet formation protein Bqt2): bqt2delta (deletion, gel electrophoresis) PMID:23133674
- rap1 (telomere-binding protein Rap1): rap1-F (partial_amino_acid_deletion, Not assayed or wild type, gel electrophoresis) PMID:23133674; rap1-DD337AA (amino_acid_mutation, Not assayed or wild type, microscopy) PMID:26058898

Identifier: FYPO:0002905
Synonyms: normal telomere maintenance during vegetative growth
Parent terms: is a normal cellular process during vegetative growth; is a DNA metabolism phenotype during vegetative growth
